GO0030296 protein tyrosine kinase activator activity
Homo sapiens, miEAA, miRWalk GO mature

microRNAs (11):
hsa-miR-124-3p hsa-miR-125a-5p hsa-miR-125b-5p hsa-miR-155-5p hsa-miR-193b-3p hsa-miR-205-5p hsa-miR-22-3p hsa-miR-24-3p hsa-miR-34a-5p hsa-miR-373-3p hsa-miR-500a-3p
